Kinase: MLCK
Species: Homo sapiens
Database: PTMsigDB
Category: kinase substrate sites from in vitro kinase-to-phosphosite screens

Substrates and sites (8):
- ALPP (alkaline phosphatase, placental): T117
- G3BP2 (G3BP stress granule assembly factor 2): T227
- GPS1 (G protein pathway suppressor 1): S464
- LARP1 (La ribonucleoprotein 1, translational regulator): S550
- MCM3 (minichromosome maintenance complex component 3): T722
- MYLK3 (myosin light chain kinase 3): S401
- NAP1L4 (nucleosome assembly protein 1 like 4): S125
- PPP1R11 (protein phosphatase 1 regulatory inhibitor subunit 11): T75
